mmu-miR-6342
Mus musculus, DIANA-TarBase v9

Targets supported by HITS-CLIP (10):
- Wasl (WASP like actin nucleation promoting factor)
- Prdx6 (peroxiredoxin 6)
- Zfp292 (zinc finger protein 292)
- Slc39a3 (solute carrier family 39 (zinc transporter), member 3)
- Casd1 (CAS1 domain containing 1)
- Chd7 (chromodomain helicase DNA binding protein 7)
- Ahcyl2 (S-adenosylhomocysteine hydrolase-like 2)
- Vcp (valosin containing protein)
- Sipa1l3 (signal-induced proliferation-associated 1 like 3)
- Ctdspl2 (CTD small phosphatase like 2)
